Organism: Xenopus laevis
Source: Gene Ontology annotations
Aspect: biological process
Evidence codes: ISS sequence or structural similarity

Genes annotated directly (1):
- rgs1.L (regulator of G-protein signaling 1 L homeolog): acts upstream of or within, ISS

GO term: leukotriene signaling pathway
A G protein-coupled receptor signaling pathway initiated by leukotriene binding to its receptor on the surface of a target cell, and ending with the regulation of a downstream cellular process.
Identifier: GO:0061737
Parent terms: is a G protein-coupled receptor signaling pathway
